Organism: Homo sapiens
Source: ChEA3 tissue library, ovary
Content: genes co-expressed with the factor in samples of this tissue

Co-expressed genes (300):
AZU1, RP11-228M15.1, RP11-209M4.1, TRBV16, RP11-1236K1.8, RP11-157K17.5, CHTF8P1, CHCHD2P8, AC020915.2, ICE2P1, RPS15AP6, OR13C6P, MYL12AP1, PCP2, AC005105.2, RP11-736I10.2, RP11-561N12.1, PIEZO1P2, EFCAB9, RP11-404K5.2, YWHAZP7, DNAJA1P4, CTD-2509G16.3, OR2S1P, RP11-20P5.2,
BCLAF1P1, DUS2, AC109344.1, RP11-438O11.1, OR7E125P, C11orf87, GBX1, LYPLA1P3, UBE2D3P3, RP4-718P11.1, SDHCP1, CFAP52, CYP4F29P, NEUROG2, THPO, RPS2P35, RP11-574F21.3, RP11-457D20.2, VENTX, TCAM1P, ZNF285BP, TSGA13, AC004980.9, KRT18P26, AC092638.2,
RP3-486I3.4, NPM1P2, ZNF833P, AL121578.7, MTCYBP13, SHKBP1, RPS20P21, MSL3, MKNK2, NGB, RP11-179H18.5, SFSWAP, MISO1, VN1R78P, PHF7, BRD3OS, NPM1P10, CICP13, SDCBPP3, MVB12B, TOB2P1, RP11-536C10.1, HSP90B2P, POLR3A, SP5,
CTD-2007N20.1, REXO4, ATP5F1AP3, RP11-22C11.1, HCG22, SEPTIN8, C2orf69, FYB2, HMGXB4, CTD-2116N17.1, ALG1L12P, RP11-260A9.1, GABRA1, RP11-333E13.4, CTC-512J12.7, PIN4P1, RAC1P5, HIGD1AP9, CDC42BPG, AJ239321.3, RP11-707O23.5, RP11-108M12.2, RP11-525E9.1, MTND6P32, AC012454.4,
MTND3P12, KRT18P5, IGHV7-56, ITPK1, OR7E13P, RP11-109M19.4, TPCN1, RP11-478C6.2, PRR25, AC003002.4, KRT8P50, ATP5F1AP4, RP11-1H15.1, DCLK3, RP11-173M1.5, RP11-810F22.1, AC133965.1, OAZ3, TMEM81, SLC26A10P, EPOR, UBE2L2, RP11-39E3.5, LYPLA2P3, CHRM4,
NLGN4Y, P4HA3, MVK, AP000889.1, AC019185.2, RP13-347D8.7, TRBV24-1, LINC00933, MYBPC2, KHDC1, AC093166.3, RHEBP1, TRIM3, GVQW1, HNRNPCP6, CPLX3, KIF28P, RP3-511B24.5, RP11-466F5.6, CTD-2410N18.5, TRAV24, CYP2T3P, ABC13-47656900H15.1, ZBTB8B, RBAK-RBAKDN,
CICP16, RP11-259G18.1, C3orf49, KNOP1P4, GCNT7, LYAR, RP11-588L15.1, WASH4P, OR2T29, ENTREP2, RP11-551L14.4, SLC2A5, OR7A19P, RPS26P15, ADAM20P1, RP11-301M17.1, RP11-133N21.7, RP11-397P13.6, GLCCI1, PPP1R11, AL360294.1, KRT18P21, CTC-360J11.4, MTCO3P12, EIF2B4,
PPM1AP1, CDV3P1, USP41P, TSEN54, NPM1P46, RP11-259P15.4, OR52E4, TRBV5-7, CTD-2555K7.3, ZNF541, USP9YP3, CYP4F62P, RBFOX3, PPM1B, ICAM2, RANBP1, TRIM26BP, ERVFRD-3, ZNF670, RP11-288H12.3, KRT18P58, HRH3, AC000095.12, RPS10P2, RP9P,
MYF6, RPS18P9, OXER1, RP11-274B21.1, WWOX, RBM6, GAPDHP21, RP11-468H14.1, H3P26, ZFP41, RP11-758M4.3, PRSS50, RPL3P12, PIGA, AC008155.1, MPPED2, FAM218A, RP11-752P2.1, ADSL, STON1-GTF2A1L, SPDYE21, RP11-548K12.5, GTF2H2C, ANKRD19P, CAD,
CNDP1, RP11-252A24.2, KCTD7, RGS17, PRPF19, ICA1, DNAJC18, RP11-298A10.1, ZNF454, DYNC1I2P1, CTD-2301A4.3, YWHAZP6, MARVELD3, EXO1, URAHP, PLCD4, BAK1P1, NAGK, SRMP2, MAPKBP1, RP11-208P4.1, ABC12-47964100C23.1, RUNDC1, RP11-788M5.3, GNL3LP1,
RP11-341D18.6, GPR155, VPS4B, HAUS8, KDM6B, MAP6D1, RP11-30B1.1, ZFP82, RP11-723O4.3, ARMCX7P, RP5-859M6.1, WDR88, AC006262.11, TRBV15, IGKV1OR9-2, RP11-259G18.2, ARMH4, PCBP4, AC005042.2, RP11-322E11.1, HINT1P1, ZNF132, MYH1, KRT8P20, NBAS,
RP11-169L17.3, PKMP2, TNNT1, RP11-12A20.6, GBF1, RPL3P5, EXOC5P1, PINX1, RP13-585F24.1, PPT2, GPRASP2, HENMT1, PWP1, CDRT15P1, RP11-712B9.6, CIRSR, NSUN2, ZKSCAN4, XXBAC-B562F10.11, RP11-815J4.7, DND1, SEC16A, FFAR1, DLEU7, DCAF8L2

Transcription factor: HOXC5 (homeobox C5)
